# ZNF599 (zinc finger protein 599)

Organism: Homo sapiens
Source: ChEA3 tissue library, retina
Content: genes co-expressed with the factor in samples of this tissue

Co-expressed genes (300):
ZNF334 ZNF583 ZNF419 CTD-2623N2.3 ZNF285 HEMK2 ZNF542P CARD8 RP11-231C14.4 ZNF224 HPX KCNK10 ELMO2P1 ZNF225 TM2D3 ANKDD1A VCF2 PRR23D1 ZNF85 ARL10 ZNF765 PFKFB1 ZNF649 HIF3A OR10H4
ALG9 OR11J5P JAM2 MTND2P20 WARS2P1 CBY1 RAB9AP5 RP11-40H19.1 KRABD5 NAPSA HERC2P9 ZNF93 PEX12P1 RP11-113C12.4 BPIFA1 TCP11 TPTE2P6 STOML3 MTCYBP27 MTND1P28 ZNF100 SHROOM4 RP11-78H18.2 SLC25A36P1 MTND4P1
HNRNPA1P24 MTND6P1 MTND5P10 KRT9 DEFB132 MTND4LP5 KIR2DL4 LY6G5B TCHHL1 MTND4P4 ZNF486 OR6N2 MTND3P22 RP11-339A11.1 MTCYBP17 GPX5 MTCO2P5 SNRPGP20 MTATP6P7 PAK1 RP11-597K23.1 MTND1P2 IGHV3OR16-12 SSX7 SIGLEC29P
TMSB4XP3 ZNF529 MTND6P16 RP4-552O12.1 MTND2P32 AC018717.2 OR9L1P RP11-1217F2.18 OR10J3 UBTFL1 CES5A LINC02210 OR8K1 TRBV29-1 OR4P4 ARMCX4 SLC26A5 RP11-480G7.3 OR2T5 OR13C7 DDX4 RSPRY1 RP11-35D5.4 ZNF382 GSTA12P
OR52J3 CUL4AP1 EIF4BP4 LMO2 ZNF493 VN1R78P SPATA31D2P JAML IGHV3-50 OR4C10P DPY19L3 OR2T27 TOMM22P4 AC073135.3 MTND5P1 MS4A14 RP11-109M19.4 MTCYBP29 ACSS1 VSIG1 PRY RP3-407E4.3 RP11-505K1.1 RP11-702C7.2 OR5AN2P
CXCL9 MS4A18 OR1E3 MTND1P16 ZDHHC15 CEP63 PRY2 MTND4P20 NXPE1 TTTY25P ZNF234 MTCO1P47 RP11-186O14.7 KIF18BP1 OR2G1P HOATZ RP11-118B18.3 LRRC28 DGKK XXBAC-BPG13B8.11 THAP12P9 RP11-31A23.1 MTCO3P38 MTCO1P51 SIGLEC17P
MTCYBP13 CTD-2593A12.2 MTND4P35 IGHV3-16 GPA33 ZNF840P MTND4P8 DZANK1 CLEC12A RP11-698E18.1 ZNF826P OR2G3 ZNF558 AC112229.1 MTND1P27 L3MBTL1 OR4A10P MTCO3P1 RP11-483E23.2 MTATP6P9 TVP23A GMFG OFD1P6Y MTCO1P43 RP11-449D8.3
RP11-638I8.1 OR2W1 YPEL5P1 CT55 CTA-246H3.8 MGAM2 FSD2 KCTD12 CTD-2272G21.3 CD3E MTCO2P7 PKNOX1 MTCO3P7 OR4D8P PATE1 OR52U1P CACNA1E LCE6A AC008565.1 DLGAP5P1 MROH2B GSDMB RPAIN IGKV2D-26 AC125634.1
RP11-521F1.1 OR4E1 DNAH8 ZNF663P TBL1Y SPEM1 KATNBL1P1 IL23R OR7E117P IGKV2D-18 DRC5 BCL6B MTCO2P21 ADGRE4P RP5-908D6.1 RFX7 TMOD4 OR12D3 NLRP2 RP11-600G3.1 C8B RP11-114N19.5 MTCO1P18 ZNF726 CYP2C58P
RP4-576H24.2 ZNF766 OR7E145P MAB21L4 OR4A3P ADCY10 ZNF614 AC009491.1 AC112198.1 OFD1P12Y RP11-692C24.3 HNRNPA3P13 AC009313.2 VN1R32P OR4D9 FAM227A RP11-719N22.1 PRSS3P2 DPF2 ARPP21 MTND5P16 OR56A5 ZNF814 CXorf66 RAMP2
HNRNPA3P8 TPPP2 OR4K11P GOLGA6L22 RP3-522P13.2 MTND6P17 RP11-550C4.4 IGHVII-40-1 OR10K1 ZNF547 ARHGEF15 KRT76 RP11-170L3.2 IGHVII-51-2 MTND5P28 ZNF546 WFDC10A PABPC1P13 IGHV3-32 OR5G4P RPL21P107 SMIM23 MTND2P16 PDE1B OR4M2
CEACAM8 LGALS14 RP11-507A3.1 RPL23AP54 OSTF1P1 CTB-88F18.4 ZNF333 LL22NC03-23C6.15 TRIM60P5Y RP11-338I24.1 AC069542.1 RP4-810F7.1 RP11-5P18.3 OR8A1 TPD52L3 RP11-325K19.3 TSPY10 MTND4P5 AC007274.2 KLF18 ZNHIT3 AC012078.2 PRR23D2 OR1S2 AP001342.1
